Organism: Sus scrofa
Source: Gene Ontology annotations
Aspect: cellular component
Evidence codes: IBA biological aspect of ancestor; IEA electronic annotation

Genes annotated directly (3):
- CNTFR: part of, IBA; IEA
- IL6ST (interleukin 6 cytokine family signal transducer): part of, IEA
- LIFR (LIF receptor subunit alpha): part of, IEA

GO term: ciliary neurotrophic factor receptor complex
A protein complex that acts as a receptor for the cytokine ciliary neurotrophic factor (CNTF). In humans the receptor complex is a hexamer composed of two molecules each of CNTF and CNTFR and one molecule each of gp130 and LIFR.
Identifier: GO:0070110
Parent terms: is a plasma membrane signaling receptor complex
